# CHP-212

Organism: Homo sapiens
Source: Harmonizome dataset Sanger Dependency Map Cancer Cell Line Proteomics
Set type: cell line
Association: gene-cell line associations by differential expression of genes across cell lines
Measurement: protein expression by mass spectrometry

cell line derived from Neuroblastoma Tumour (Cell Model Passports, SIDM00910)

Higher abundance (99):
- KLC1 (kinesin light chain 1)
- TRRAP (transformation/transcription domain associated protein)
- EML3 (EMAP like 3)
- PHC3 (polyhomeotic homolog 3)
- MYO5A (myosin VA)
- CAAP1 (caspase activity and apoptosis inhibitor 1)
- ITGA1 (integrin subunit alpha 1)
- CEP57 (centrosomal protein 57)
- RAB32 (RAB32, member RAS oncogene family)
- NPLOC4 (NPL4 homolog, ubiquitin recognition factor)
- COL18A1 (collagen type XVIII alpha 1 chain)
- MRPL10 (mitochondrial ribosomal protein L10)
- DCAF7 (DDB1 and CUL4 associated factor 7)
- RNF20 (ring finger protein 20)
- UTP23 (UTP23 small subunit processome component)
- SCLY (selenocysteine lyase)
- USP39 (ubiquitin specific peptidase 39)
- ASPSCR1 (ASPSCR1 tether for SLC2A4, UBX domain containing)
- PATL1 (PAT1 homolog 1, processing body mRNA decay factor)
- PRPF3 (pre-mRNA processing factor 3)
- CKAP2 (cytoskeleton associated protein 2)
- LOC646034
- ACLY (ATP citrate lyase)
- ISOC1 (isochorismatase domain containing 1)
- PRKCA (protein kinase C alpha)
- COMMD8 (COMM domain containing 8)
- FOXK2 (forkhead box K2)
- CXXC1 (CXXC finger protein 1)
- MANSC1 (MANSC domain containing 1)
- SPC25 (SPC25 component of NDC80 kinetochore complex)
- ALPK3 (alpha kinase 3)
- DHX33 (DEAH-box helicase 33)
- NES (nestin)
- PRDX6 (peroxiredoxin 6)
- CALCOCO1 (calcium binding and coiled-coil domain 1)
- ENAH (ENAH actin regulator)
- COG8 (component of oligomeric golgi complex 8)
- MFN2 (mitofusin 2)
- MEPCE (methylphosphate capping enzyme)
- GTPBP8 (GTP binding protein 8)
- FASN (fatty acid synthase)
- SIRT1 (sirtuin 1)
- EFR3A (EFR3 homolog A)
- FKBP1A (FKBP prolyl isomerase 1A)
- PPP1R9B (protein phosphatase 1 regulatory subunit 9B)
- USP36 (ubiquitin specific peptidase 36)
- COIL (coilin)
- PINX1 (PIN2 (TERF1) interacting telomerase inhibitor 1)
- TBCD (tubulin folding cofactor D)
- ZMAT2 (zinc finger matrin-type 2)
- MTMR6 (myotubularin related protein 6)
- MRPL53 (mitochondrial ribosomal protein L53)
- NOAZFP (nucleolar atypical zinc finger)
- SLC26A3 (solute carrier family 26 member 3)
- RNA5SP229 (RNA, 5S ribosomal pseudogene 229)
- UBE2O (ubiquitin conjugating enzyme E2 O)
- FN3KRP (fructosamine 3 kinase related protein)
- POLG (DNA polymerase gamma, catalytic subunit)
- SLC39A6 (solute carrier family 39 member 6)
- WAC (WW domain containing adaptor with coiled-coil)
- RBM4B (RNA binding motif protein 4B)
- PTPRK (protein tyrosine phosphatase receptor type K)
- CPT2 (carnitine palmitoyltransferase 2)
- ARHGAP5 (Rho GTPase activating protein 5)
- MATN2 (matrilin 2)
- NME2 (NME/NM23 nucleoside diphosphate kinase 2)
- TRIO (trio Rho guanine nucleotide exchange factor)
- MED6 (mediator complex subunit 6)
- ARHGDIA (Rho GDP dissociation inhibitor alpha)
- PKP3 (plakophilin 3)
- HSP90AB3P (heat shock protein 90 alpha family class B member 3, pseudogene)
- IRGQ (immunity related GTPase Q)
- PRPF31 (pre-mRNA processing factor 31)
- DDX1 (DEAD-box helicase 1)
- FTO (FTO alpha-ketoglutarate dependent dioxygenase)
- LUC7L3 (LUC7 like 3 pre-mRNA splicing factor)
- ZNF787 (zinc finger protein 787)
- DNMBP (dynamin binding protein)
- LGALSL (galectin like)
- TRBV7-6 (T cell receptor beta variable 7-6)
- NME1 (NME/NM23 nucleoside diphosphate kinase 1)
- MTMR9 (myotubularin related protein 9)
- ALYREF (Aly/REF export factor)
- MMRN1 (multimerin 1)
- TACO1 (translational activator of cytochrome c oxidase I)
- EDEM3 (ER degradation enhancing alpha-mannosidase like protein 3)
- PIP4K2B (phosphatidylinositol-5-phosphate 4-kinase type 2 beta)
- DDX42 (DEAD-box helicase 42)
- CRABP2 (cellular retinoic acid binding protein 2)
- CCDC43 (coiled-coil domain containing 43)
- CTSH (cathepsin H)
- NDC1 (NDC1 transmembrane nucleoporin)
- CD36 (CD36 molecule (CD36 blood group))
- RABEPK (Rab9 effector protein with kelch motifs)
- GGA3 (golgi associated, gamma adaptin ear containing, ARF binding protein 3)
- MLH1 (mutL homolog 1)
- ARIH2 (ariadne RBR E3 ubiquitin protein ligase 2)
- KCTD12 (potassium channel tetramerization domain containing 12)
- RAB11FIP1 (RAB11 family interacting protein 1)

Lower abundance (96):
- ACAA1 (acetyl-CoA acyltransferase 1)
- ACOT1 (acyl-CoA thioesterase 1)
- ACSL1 (acyl-CoA synthetase long chain family member 1)
- ADAM17 (ADAM metallopeptidase domain 17)
- ADI1 (acireductone dioxygenase 1)
- ALDH6A1 (aldehyde dehydrogenase 6 family member A1)
- ARX (aristaless related homeobox)
- ASAP1 (ArfGAP with SH3 domain, ankyrin repeat and PH domain 1)
- ATAD3B (ATPase family AAA domain containing 3B)
- ATP7A (ATPase copper transporting alpha)
- BASP1 (brain abundant membrane attached signal protein 1)
- BET1 (Bet1 golgi vesicular membrane trafficking protein)
- BIRC6 (baculoviral IAP repeat containing 6)
- BPHL (biphenyl hydrolase like)
- C18orf63 (chromosome 18 open reading frame 63)
- C19orf25 (chromosome 19 open reading frame 25)
- CAB39 (calcium binding protein 39)
- CAPZA1 (capping actin protein of muscle Z-line subunit alpha 1)
- CAPZB (capping actin protein of muscle Z-line subunit beta)
- CCDC170 (coiled-coil domain containing 170)
- CCDC81 (coiled-coil domain containing 81)
- CHID1 (chitinase domain containing 1)
- CMAS (cytidine monophosphate N-acetylneuraminic acid synthetase)
- COA4 (cytochrome c oxidase assembly factor 4 homolog)
- COMMD3 (COMM domain containing 3)
- CSF3 (colony stimulating factor 3)
- CUL5 (cullin 5)
- DBT (dihydrolipoamide branched chain transacylase E2)
- DDI2 (DDI proteasomal shuttling factor 2)
- DENND4C (DENN domain containing 4C)
- DNMT3A (DNA methyltransferase 3 alpha)
- EFHD2 (EF-hand domain family member D2)
- EIF2B2 (eukaryotic translation initiation factor 2B subunit beta)
- FAM177A1 (family with sequence similarity 177 member A1)
- GALE (UDP-galactose-4-epimerase)
- GALT (galactose-1-phosphate uridylyltransferase)
- GMPPA (GDP-mannose pyrophosphorylase A)
- GPR132 (G protein-coupled receptor 132)
- GSTM3 (glutathione S-transferase mu 3)
- IL17F (interleukin 17F)
- ILK (integrin linked kinase)
- ISCU (iron-sulfur cluster assembly enzyme)
- ITFG1 (integrin alpha FG-GAP repeat containing 1)
- KIAA2013 (KIAA2013)
- LOC100422168
- MED25 (mediator complex subunit 25)
- MED29 (mediator complex subunit 29)
- MFN1 (mitofusin 1)
- MTPAP (mitochondrial poly(A) polymerase)
- MYO1D (myosin ID)
- PARD3 (par-3 family cell polarity regulator)
- PCNT (pericentrin)
- PDIA5 (protein disulfide isomerase family A member 5)
- PDZD8 (PDZ domain containing 8)
- PIP5K1C (phosphatidylinositol-4-phosphate 5-kinase type 1 gamma)
- PKN2 (protein kinase N2)
- PLAG1 (PLAG1 zinc finger)
- POC1B (POC1 centriolar protein B)
- POM121C (POM121 transmembrane nucleoporin C)
- PPP1R12C (protein phosphatase 1 regulatory subunit 12C)
- PRPH (peripherin)
- QNG1 (Q-nucleotide N-glycosylase 1)
- RAB6A (RAB6A, member RAS oncogene family)
- RABL3 (RAB, member of RAS oncogene family like 3)
- RBMXL1 (RBMX like 1)
- RCC1 (regulator of chromosome condensation 1)
- SAR1A (secretion associated Ras related GTPase 1A)
- SH3BP1 (SH3 domain binding protein 1)
- SHTN1 (shootin 1)
- SNIP1 (Smad nuclear interacting protein 1)
- SNX18 (sorting nexin 18)
- SOAT1 (sterol O-acyltransferase 1)
- SPIRE1 (spire type actin nucleation factor 1)
- SRRM1 (serine and arginine repetitive matrix 1)
- SRXN1 (sulfiredoxin 1)
- SSU72 (SSU72 homolog, RNA polymerase II CTD phosphatase)
- STIM2 (stromal interaction molecule 2)
- STX4 (syntaxin 4)
- SV2A (synaptic vesicle glycoprotein 2A)
- TAF10 (TATA-box binding protein associated factor 10)
- TAF4 (TATA-box binding protein associated factor 4)
- THEM6 (thioesterase superfamily member 6)
- TMED5 (transmembrane p24 trafficking protein 5)
- TMEM214 (transmembrane protein 214)
- TMEM245 (transmembrane protein 245)
- TMF1 (TATA element modulatory factor 1)
- TNC (tenascin C)
- TTC4 (tetratricopeptide repeat domain 4)
- TXNDC12 (thioredoxin domain containing 12)
- VMA12 (vacuolar ATPase assembly factor VMA12)
- YIPF4 (Yip1 domain family member 4)
- YKT6 (YKT6 vesicular SNARE protein)
- ZGPAT (zinc finger CCCH-type and G-patch domain containing)
- ZNF326 (zinc finger protein 326)
- ZNF346 (zinc finger protein 346)
- ZNF516 (zinc finger protein 516)

Link: https://cellmodelpassports.sanger.ac.uk/passports/SIDM00910
